GO0002282 microglial cell activation involved in immune response
Mus musculus, miEAA, miRWalk GO mature

microRNAs (4):
- mmu-miR-425-5p
- mmu-let-7e-5p
- mmu-miR-124-3p
- mmu-let-7e
